Organism: Homo sapiens
Source: Gene Ontology annotations
Aspect: biological process
Evidence codes: IBA biological aspect of ancestor; IDA direct assay; IEA electronic annotation; IMP mutant phenotype

Genes annotated directly (5):
- ADSS2 (adenylosuccinate synthase 2): involved in, IEA
- ASS1 (argininosuccinate synthase 1): involved in, IMP (occurs in liver; part of urea cycle; occurs in fibroblast) PMID:7977368
- DDO (D-aspartate oxidase): involved in, IDA PMID:9163533
- GOT1 (glutamic-oxaloacetic transaminase 1): involved in, IDA PMID:2241899
- GOT2 (glutamic-oxaloacetic transaminase 2): involved in, IDA PMID:2567216; IBA

GO term: L-aspartate catabolic process
The chemical reactions and pathways resulting in the breakdown of L-aspartate.
Identifier: GO:0006533
Synonyms: aspartate breakdown; aspartate catabolism; aspartate degradation
Parent terms: is a aspartate metabolic process; is a amino acid catabolic process; is a dicarboxylic acid catabolic process; is a proteinogenic amino acid catabolic process
